GO term: mediator complex
Species: Nakaseomyces glabratus CBS 138
Database: Gene Ontology annotations
Description: A protein complex that interacts with the carboxy-terminal domain of the largest subunit of RNA polymerase II and plays an active role in transducing the signal from a transcription factor to the transcriptional machinery. The mediator complex is required for activation of transcription of most protein-coding genes, but can also act as a transcriptional corepressor. The Saccharomyces complex contains several identifiable subcomplexes: a head domain comprising Srb2, -4, and -5, Med6, -8, and -11, and Rox3 proteins; a middle domain comprising Med1, -4, and -7, Nut1 and -2, Cse2, Rgr1, Soh1, and Srb7 proteins; a tail consisting of Gal11p, Med2p, Pgd1p, and Sin4p; and a regulatory subcomplex comprising Ssn2, -3, and -8, and Srb8 proteins. Metazoan mediator complexes have similar modular structures and include homologs of yeast Srb and Med proteins.
Identifier: GO:0016592
Synonyms: L mediator complex; Srb-mediator complex
Parent terms: is a nuclear protein-containing complex
Aspect: cellular component
Evidence codes: IEA electronic annotation

Genes annotated directly: part of, IEA (19):
- CAGL0I08261g
- CAGL0L04620g
- GAL11A (GAL11A)
- RGR1 (Rgr1p)
- CAGL0D05368g
- GAL11B
- CAGL0D04136g
- CAGL0D03828g
- CAGL0K03531g
- CAGL0I08525g
- CAGL0E01551g
- CAGL0I00308g
- CAGL0M05247g
- PGD1 (PGD1)
- CAGL0G07865g
- MED1 (Med1p)
- CAGL0M09515g
- CAGL0A01408g
- CAGL0I05742g
